Organism: Sus scrofa
Source: Gene Ontology annotations
Aspect: cellular component
Evidence codes: IEA electronic annotation

Genes annotated directly (1):
- FGF22 (fibroblast growth factor 22): is active in, IEA

GO term: extrinsic component of postsynaptic density membrane
The component of the postsynaptic density membrane consisting of gene products and protein complexes that are loosely bound to one of its surfaces, but not integrated into the hydrophobic region.
Identifier: GO:0099147
Parent terms: is a extrinsic component of postsynaptic specialization membrane; part of postsynaptic density membrane
